Set: GOBP_PROTEASOME_MEDIATED_UBIQUITIN_DEPENDENT_PROTEIN_CATABOLIC_PROCESS
Species: Homo sapiens
Database: MSigDB 2026.2.Hs, GO biological process
Description: proteasome-mediated ubiquitin-dependent protein catabolic process
Exact source: GO:0043161

Members (537):
ADRM1 AFG2B AGAP3 AKIRIN2 AKT1 AMBRA1 AMFR AMN1 ANAPC1 ANAPC10 ANAPC11 ANAPC13 ANAPC15 ANAPC16 ANAPC2 ANAPC4 ANAPC5 ANAPC7 ANKRD9 APC APC2 APPBP2 ARAF ARHGAP5-AS1 ARIH2
ARMC5 ARMC8 ARRB1 ARRB2 ASB1 ASB11 ASB15 ASB16 ASB18 ASB2 ASB7 ASB9 ASCC2 ASCC3 ATE1 ATXN3 ATXN3L AXIN1 AXIN2 BAG5 BAG6 BBS7 BFAR BIRC2 BMAL1
BTRC CAMLG CBFA2T3 CBX4 CCAR2 CCDC6 CCIN CCNF CDC16 CDC20 CDC20B CDC23 CDC26 CDC27 CDC34 CDK2 CEBPA CLOCK CLU COMMD1 COP1 CRBN CSNK1A1 CSNK1D CSNK1E
CSNK2A1 CSNK2A2 CSNK2B CTNNB1 CUL1 CUL2 CUL3 CUL4A CUL4B CUL5 CUL7 DAB2 DCAF1 DCAF11 DCAF12 DCAF13 DDA1 DDB1 DDIT3 DDRGK1 DERL1 DESI1 DET1 DMAC2 DNAJB2
DTL DTX1 DTX2 DTX3 DTX3L DTX4 DVL1 ECRG4 EIF3H ELOB ELOC ENC1 ERCC8 FAF1 FAF2 FBH1 FBXL12 FBXL13 FBXL14 FBXL15 FBXL16 FBXL17 FBXL18 FBXL19 FBXL2
FBXL20 FBXL21P FBXL22 FBXL3 FBXL4 FBXL5 FBXL6 FBXL7 FBXL8 FBXO10 FBXO11 FBXO15 FBXO16 FBXO17 FBXO2 FBXO21 FBXO22 FBXO24 FBXO25 FBXO27 FBXO28 FBXO3 FBXO30 FBXO31 FBXO32
FBXO33 FBXO34 FBXO36 FBXO38 FBXO39 FBXO4 FBXO40 FBXO41 FBXO42 FBXO43 FBXO44 FBXO45 FBXO46 FBXO47 FBXO48 FBXO5 FBXO6 FBXO7 FBXO8 FBXO9 FBXW10 FBXW11 FBXW12 FBXW2 FBXW4
FBXW5 FBXW7 FBXW8 FBXW9 FEM1A FEM1B FEM1C FHIT FOXF2 FZR1 GABARAP GAN GID4 GID8 GIPC1 GLMN GNA12 GSK3A GSK3B HAMP HECTD1 HECTD3 HERC2 HFE HSP90AB1
HSPA1A HSPA1B HSPBP1 HUWE1 IFI27 IPP ITCH IVNS1ABP KAT2A KAT5 KBTBD12 KBTBD13 KBTBD2 KBTBD3 KBTBD4 KBTBD6 KBTBD7 KBTBD8 KCMF1 KCTD10 KCTD13 KCTD17 KCTD2 KCTD5 KDM2A
KDM2B KEAP1 KIF14 KLHDC1 KLHDC10 KLHDC2 KLHDC3 KLHL1 KLHL10 KLHL11 KLHL12 KLHL13 KLHL14 KLHL15 KLHL17 KLHL18 KLHL2 KLHL20 KLHL21 KLHL22 KLHL23 KLHL24 KLHL25 KLHL26 KLHL28
KLHL29 KLHL3 KLHL30 KLHL31 KLHL32 KLHL34 KLHL35 KLHL36 KLHL38 KLHL4 KLHL40 KLHL41 KLHL42 KLHL5 KLHL6 KLHL7 KLHL8 KLHL9 LMO7 LRRC58 LRRC75A LRRK2 LTN1 LZTR1 MAEA
MAP1A MAPK9 MARCHF6 MARCHF8 MDM2 MKLN1 MTA1 MTOR MYCBP2 N4BP1 NCCRP1 NDFIP1 NDFIP2 NEDD4L NEMF NFE2L2 NHLRC1 NHLRC3 NKD2 NOP53 NPLOC4 NSFL1C NUB1 OGT PABIR1
PABIR2 PABIR3 PANO1 PAQR3 PARK7 PCBP2 PCNP PELI1 PEX10 PEX12 PHF20L1 PIAS1 PJA1 PJA2 PLAA PLK1 PLK3 PML PPP2R5C PRAME PRAMEF1 PRAMEF10 PRAMEF11 PRAMEF12 PRAMEF13
PRAMEF14 PRAMEF15 PRAMEF17 PRAMEF18 PRAMEF19 PRAMEF2 PRAMEF20 PRAMEF22 PRAMEF25 PRAMEF26 PRAMEF27 PRAMEF33 PRAMEF4 PRAMEF5 PRAMEF6 PRAMEF7 PRAMEF8 PRAMEF9 PRICKLE1 PRKN PSEN1 PSMA1 PSMA2 PSMA3 PSMA4
PSMA5 PSMA6 PSMA7 PSMA8 PSMB1 PSMB10 PSMB11 PSMB2 PSMB3 PSMB4 PSMB5 PSMB6 PSMB7 PSMB8 PSMB9 PSMC1 PSMC2 PSMC3 PSMC4 PSMC5 PSMC6 PSMD1 PSMD10 PSMD11 PSMD12
PSMD13 PSMD14 PSMD2 PSMD3 PSMD4 PSMD6 PSMD7 PSMD8 PSMF1 RAB40A RAB40B RAB40C RACK1 RAD23A RAD23B RANBP10 RANBP9 RBCK1 RBX1 RCHY1 RFFL RFPL1 RHOBTB3 RIOK3 RMND5A
RMND5B RNF10 RNF115 RNF122 RNF126 RNF139 RNF145 RNF180 RNF181 RNF186 RNF187 RNF216 RNF34 RNF4 RNF7 RPL11 RYBP SEM1 SET SH3BGRL SH3RF2 SHARPIN SIAH1 SIAH2 SIAH3
SIRT1 SIRT2 SIRT6 SKP1 SKP2 SMAD6 SMAD7 SMURF1 SMURF2 SOCS2 SOCS4 SOCS5 SOCS7 SPOP SPOPL SPSB1 SPSB2 SPSB3 SPSB4 STK33 STUB1 STYX SUMO1 SUMO2 SYVN1
TAF1 TAF9 TBL1X TBL1XR1 TBX21 TCF25 TF TLK2 TNFAIP1 TOPORS TRAF4 TRIB1 TRIB2 TRIB3 TRIM13 TRIM2 TRIM26 TRIM28 TRIM3 TRIM36 TRIM39 TRIM45 TRIM48 TRIM71 TRIM72
TRIM9 TRIP12 TRIP4 TRPC4AP TSPAN17 TTC36 UBE2A UBE2B UBE2C UBE2D1 UBE2D3 UBE2G1 UBE2N UBE2S UBE2U UBE2W UBE3A UBE3D UBE4B UBQLN4 UBR1 UBR2 UBR3 UBR4 UBR5
UBR7 UBXN1 UBXN11 UBXN2A UBXN2B UBXN7 UCHL1 UCHL5 UFD1 UFL1 USP14 USP26 USP38 USP44 USP5 USP7 USP9X VCP VHL WAC WDR26 WWP1 WWP2 XPO1 YPEL5
ZER1 ZFAND2A ZFAND2B ZNF418 ZNF574 ZNF598 ZNRD2 ZNRF1 ZNRF2 ZNRF4 ZSWIM8 ZYG11B
